Organism: Homo sapiens
Source: Harmonizome dataset CCLE Cell Line Proteomics
Set type: cell line
Association: gene-cell line associations by differential expression of genes across cell lines
Measurement: protein expression by mass spectrometry

Genes (325):
RGPD5, POLR2K, DCBLD2, DSC2, NAB2, SLC25A32, FHIP2B, GID4, NIN, UGT8, PITPNC1, ITGA6, CIB1, SETD3, PDIA3, ARSA, SIRT1, SSX2IP, ZSCAN21, CWF19L2, COX14, TPM1, RAB43, DENND1A, RTN1,
NME1, PPFIBP1, ENTPD4, MSLN, KLHDC2, POLR2I, SLC25A35, LIN54, RNF31, WAC, PHF1, TSPYL1, GSTZ1, XPO7, ARHGAP29, SAR1B, IDH2, LTAP1, HTRA2, GLOD4, ATXN1, C6orf132, RPRD1B, POLR1D, STK36,
LYPD3, SNRPD2, SLC66A2, ITGA5, RNF169, FOXRED2, TMEM127, ZNF146, RPL13A, EMB, AP1M2, YWHAQ, NUP153, GSK3A, NPEPL1, IFT81, STX17, GTF2H1, YBX2, DTWD2, THOC7, SNX33, DARS1, CSRP3, EEF1B2,
POLR1F, METTL5, DPP3, BLZF1, VDAC2, FHL1, CNTROB, LRRC7, MRRF, ALYREF, FAM50B, LYPLA1, PAN2, CRACDL, COL3A1, DDX55, AGL, EIF4A2, CDH3, ZC3H11A, ADAT1, KRT72, COPRS, CNTRL, DDX6,
API5, TALDO1, ARPC5, TAF15, DPH1, ACTR3, TREX1, TONSL, IFT54, FADD, EIF2S2, CAPN15, DLAT, CTAGE15, ANAPC16, MIOS, APBB1IP, RAB3IL1, AP3B1, MEAF6, AFG1L, CBX6, PYCARD, EIF4B, RO60,
WDR37, SH3RF1, ALAS1, GTPBP3, DDB1, ZNF655, B3GALT6, EPPK1, LMBR1, UBE2H, ZBTB7B, RBM45, EXOSC6, NHERF1, USO1, LRMDA, CNNM4, CEP192, AGRN, RBL2, SFXN3, RUNX1, C1RL, CLIP1, LLGL2,
DOP1B, SPOP, NUP98, TADA3, MCEE, KRT84, IGFBP2, ZEB2, EHBP1L1, LAMTOR3, PCID2, TUT1, ACTR6, XRCC4, TGFB1I1, SAP30BP, RRAGA, MRTFA, ALCAM, YJU2, RIDA, GTF3C2, ZNF185, PCDHGC4, TGIF1,
MCRS1, ASPH, ENPP4, TRIM25, RPS18, PNMA5, HLA-B, TBC1D2, CPSF7, HMGCL, SURF4, G6PC3, RAB33A, LTBR, TPP1, TAF5L, ATG101, LSR, ASCC1, EIF4A3, ATP7B, TRRAP, CUX1, EPHA2, YBEY,
NSD2, CSNK1D, ZNHIT2, BTK, NOC4L, SMS, EIF2S1, KRT85, GLUD1, PAWR, BNIP1, ELF1, ZNF827, UBE2G2, CHFR, CHD1L, WNT5A, SAC3D1, OSBPL5, THTPA, DYRK1A, TBP, SLC9A1, MRPL11, TAPBPL,
CYB561A3, TCERG1, PCSK9, FASTKD4, COX20, GRSF1, CHMP2A, RPAP2, TINAGL1, ABCC5, H2AX, LPCAT1, MYBL2, CRTC3, CA8, PRKRIP1, POLD3, EHD1, SCFD1, NDOR1, C1orf198, CHCHD7, ECE2, RUVBL1, MATR3,
ZER1, RBBP7, TAF5, SULF2, NOMO2, UBIAD1, MKRN2, SLC16A3, PWP2, PHF21A, CEP170, SEC23A, LIMCH1, USF1, LIMD1, KIAA1143, ARF3, PPIE, SNCG, PPP2R2A, TACO1, MLLT11, RNASEL, PCBP2, HDGFL2,
NAP1L4, SUPT6H, ZGPAT, PACC1, RAB3B, SYS1, CDCP1, MRNIP, LRWD1, BTN3A2, TECPR2, SAMHD1, NAMPT, BCS1L, IFT52, LIAS, PITRM1, RNF157, PTGES3, SMNDC1, LSM1, PHYH, BIRC2, KITLG, PDE1C,
TRIM14, CDC42BPB, PRSS23, TBC1D20, BRIX1, FCSK, HCRT, MYO5B, TTL, LSM6, TUBB6, KDM5C, TCF7L2, RXYLT1, EIF1AD, ITPR3, SRCAP, KIAA1191, HNRNPAB, TSC22D4, TCF3, SYNCRIP, RNF216, LENG9, CNOT1

Gene set: HS944T_SKIN
Cutaneous Melanoma cell line (Cancer Cell Line Encyclopedia)
Link: https://depmap.org/portal/cell_line/HS944T_SKIN
